Organism: Homo sapiens
Source: Harmonizome dataset GO Biological Process Annotations 2023
Set type: biological process
Association: gene-biological process associations from curated gene annotations
Measurement: association by literature curation

Genes (20):
- BAD (BCL2 associated agonist of cell death)
- BAK1 (BCL2 antagonist/killer 1)
- BAX (BCL2 associated X, apoptosis regulator)
- BBC3 (BCL2 binding component 3)
- BCL2 (BCL2 apoptosis regulator)
- BCL2A1 (BCL2 related protein A1)
- BCL2L1 (BCL2 like 1)
- BID (BH3 interacting domain death agonist)
- BOK (BCL2 family apoptosis regulator BOK)
- CLU (clusterin)
- DNM1L (dynamin 1L)
- FIS1 (fission, mitochondrial 1)
- FZD9 (frizzled class receptor 9)
- GGCT (gamma-glutamylcyclotransferase)
- IFI6 (interferon alpha inducible protein 6)
- MCL1 (MCL1 apoptosis regulator, BCL2 family member)
- MFF (mitochondrial fission factor)
- SFN (stratifin)
- SOD2 (superoxide dismutase 2)
- TIMM50 (translocase of inner mitochondrial membrane 50)

Gene set: release of cytochrome c from mitochondria
The process that results in the movement of cytochrome c from the mitochondrial intermembrane space into the cytosol, which is part of the apoptotic signaling pathway and leads to caspase activation. (Gene Ontology, GO_0001836)
Link: http://amigo.geneontology.org/amigo/term/GO_0001836
